# severe congenital neutropenia 5

Organism: Xenopus laevis
Source: Alliance of Genome Resources disease annotations
Evidence codes: IEA electronic annotation

A severe congenital neutropenia characterized by neutropenia and neutrophil dysfunction, a lack of response to G-CSF, life-threatening infections, bone marrow fibrosis, and renal extramedullary hematopoiesis that has material basis in homozygous or compound heterozygous mutation in the VPS45 gene on chromosome 1q21.2.

Associated genes (1):
- vps45.S (vacuolar protein sorting 45 homolog S homeolog): implicated via orthology, IEA based on VPS45 (Hsa)

Identifier: DOID:0112132
Synonyms: congenital neutropenia-bone marrow fibrosis-nephromegaly syndrome; congenital neutropenia-myelofibrosis-nephromegaly syndrome; SCN5; severe congenital neutropenia 5, autosomal recessive; VPS45 deficiency
Parent terms: is a severe congenital neutropenia; is a autosomal recessive disease
